# hsa-miR-4744

Organism: Homo sapiens
Source: Harmonizome dataset TargetScan Predicted Nonconserved microRNA Targets
Set type: microRNA
Association: target gene-microRNA associations predicted using nonconserved miRNA seed sequences
Measurement: association by computational motif search

Genes (383):
FRY, TEX56P, GTF2H2, RGS5, DCK, SPRY1, RNF17, VN1R1, ABCC5, KAT6B, SASS6, SOCS5, L3MBTL4, CRYZ, MVB12B, ZNF214, NUBP1, GTF2H2C_2, GTF2H2C, RNF139, EIF1AX, REPS1, SLC39A1, FBLN5, DSG2,
KDM6A, CAPN6, RFC5, ZSCAN25, TP53TG3C, LSS, DNAJC19, ANKHD1, CHSY3, GPM6B, LEKR1, GNPDA1, CHAC2, SYCP3, ACSM1, ADH4, CLEC2D, KIF20B, ALG14, CCDC198, WWOX, HIBADH, CPED1, SACK1D, IL17D,
IMPA1, LRRC10B, RNLS, SARAF, SRR, RAD51AP1, RBM44, M1AP, NHSL1, SKP2, GDA, RIMOC1, DHCR24, HRNR, PHF20, CLEC4D, MAOB, GPR143, DYNC1I1, PMAIP1, MTPAP, KATNBL1, TRMT10A, LHX2, TMEM106B,
ATP6V1C1, DIDO1, TUBE1, PRKAG2, TRIM34, HAT1, PLEKHG7, SEMA5A, ACSS3, NAA16, ZBTB44, CSNK1A1L, ARRDC3, NEK11, TRIM35, ERVV-2, LYSET, SLC35F3, UBE2NL, TRIM6-TRIM34, HSF2, PPIL4, TEK, SLAMF7, AP3M1,
GAS2, TMEM209, ABCB10, SASH1, TCEAL4, TERB2, CENPF, RB1CC1, SSR1, PI4K2B, SCAMP1, FDCSP, ZNF660, SLK, UBL3, GRM6, HEATR1, SERF2, SCEL, PHF11, TMEM200A, PDGFD, SLC45A4, TRMT13, DCAF8L1,
SNUPN, SLBP, SSTR2, ALOX5AP, ABRAXAS1, KCNA4, PDZK1, COBLL1, SLC50A1, ZNF624, STK31, RIOK2, ARHGAP32, PPM1A, PIAS3, TP53TG3, CD96, LAMP2, ASTN1, EPB41, BRMS1L, ASCC1, C17orf58, NDUFA5, TP53TG3B,
KCNK13, RIOK3, MYCT1, PDIA6, PLD5, C9orf78, EIF4G3, RGL4, ARPC5, TRIM45, SEPTIN11, PCDHB6, FN1, CXCR4, DARS2, SORL1, TMEM132E-DT, STX11, BDP1, ZMYM2, RPRD1A, PPP4R3B, PRRG1, CGGBP1, DPF2,
RIGI, ZNF160, DNAJC5G, ZIC4, SIAH3, PCDHGA7, FARP1, GTF3C3, UBR3, FAM168A, SUCLA2, FAM91A1, CDIN1, LRRN1, ERI2, CDCA4, USP1, HS6ST2, EIF3A, SLC37A3, ATP6V1A, THBS4, OBI1, MAP4K3, SEPTIN14,
GTF2H1, GET1, ADK, RALA, ESCO2, ADGRD1, TDRKH, RFXAP, LRIT3, ZNF468, SLC22A15, ENPP1, KDM3A, ADRB1, MIER1, DSG3, VSTM2B, ZMAT3, GPR137B, TXNRD3, DAP3, CARINH, AK7, MED13, NUDT10,
TOP2A, OXGR1, OPA1, PRR9, LOC391003, VCAN, MINPP1, PRAMEF19, TMEM132D, KLHL2, PAH, EEIG1, NCKAP5, ITCH, REEP1, PLEKHH2, ZNF880, NR2C1, CFAP418, CDH5, NIPSNAP3B, DCAF12L1, ATM, XPC, DUSP22,
LMNB2, SLC25A16, STXBP5, POLH, LPAR6, LIX1, EPM2AIP1, BCAS2, GEMIN8, TACC1, ABCD2, TRPC6, TEP1, GLIPR1, SC5D, CHM, USP10, ERVV-1, NOX4, FAM3A, KRT25, ZNF418, CLDN14, FAM114A2, CALM2,
PPM1F, DUSP14, CLDN12, NUP210, RTF1, COMMD10, SGPL1, GTF2I, IPO8, CRLF3, DDHD1, HS3ST3B1, TNFRSF9, GCSH, SLC35G1, FTO, TOMM22, PDZD2, HMGN5, DDX23, ACADM, CWC15, NKAPL, MDM2, ABHD5,
RELL1, GNAL, PER2, ZNF326, ZNF577, FRRS1L, AP4S1, POLR3GL, HEPH, PPM1B, ZC3H11A, EHBP1, COL24A1, ZNF586, CAMK2N1, RPS6KL1, ACER2, ZNF615, NHS, TRIM51, MFN2, ALCAM, CDC42SE1, PPFIA2, BRWD1,
HERPUD2, MID2, AHRR, CAMLG, GPR155, CFAP65, FSHB, GARNL3, PABIR3, CD300LD-AS1, PTGER3, HAO1, PNLIPRP3, TRIM36, VAX1, GPRASP1, MBNL3, SLC7A6OS, PEPD, PCDHB15, CCDC169, CIMIP2C, ABCA10, DSEL, ZNF285,
TBL1XR1, GMNC, MIA2, CORIN, NTRK3, PIGN, GOSR2, WDR36, LCORL, EHHADH, NLRP9, EIF3H, ALG13, ASPN, CCDC170, COA5, GPKOW, RPL31, TRAPPC10, ZBTB35, TIPIN, CIPC, ERLIN1, NPAT, GCH1,
WWC3, RPS23, GEM, AFG2A, CMPK2, TAF9B, THEMIS, CSTF2T

Link: http://www.targetscan.org/cgi-bin/targetscan/vert_70/targetscan.cgi?mirg=hsa-miR-4744
